# heterophilic cell-cell adhesion

Organism: Drosophila melanogaster
Source: Gene Ontology annotations
Aspect: biological process
Evidence codes: IBA biological aspect of ancestor; IDA direct assay; IEA electronic annotation; IGI genetic interaction; IMP mutant phenotype; IPI physical interaction; ISS sequence or structural similarity; TAS traceable author statement

The attachment of an adhesion molecule in one cell to a nonidentical adhesion molecule in an adjacent cell.

Genes annotated directly (30):
- Ama (Amalgam): involved in, IPI with Nrt PMID:10970840; IBA
- beat-Ia (beaten path Ia): involved in, IGI with beat-Ic PMID:11714679
- beat-Ib (beaten path Ib): involved in, ISS PMID:11714679
- beat-Ic (beaten path Ic): involved in, IGI with beat-Ia PMID:11714679
- beat-IIa (beaten path IIa): involved in, ISS PMID:11714679
- beat-IIb (beaten path IIb): involved in, ISS PMID:11714679
- beat-IIIa (beaten path IIIa): involved in, ISS PMID:11714679
- beat-IIIb (beaten path IIIb): involved in, ISS PMID:11714679
- beat-IIIc (beaten path IIIc): involved in, ISS PMID:11714679
- beat-IV (beaten path IV): involved in, ISS PMID:11714679
- beat-Va (beaten path Va): involved in, ISS PMID:11714679
- beat-Vb (beaten path Vb): involved in, ISS PMID:11714679
- beat-Vc (beaten path Vc): involved in, ISS PMID:11714679
- beat-VI (beaten path VI): involved in, ISS PMID:11714679
- beat-VII (beaten path VII): involved in, ISS PMID:11714679
- ds (dachsous): involved in, IPI with ft PMID:15240556
- Fas3 (Fasciclin 3): involved in, IBA
- ft (fat): involved in, IPI with ds PMID:15240556; IEA
- glec (gliolectin): involved in, IMP PMID:8631270
- hbs (hibris): involved in, IDA PMID:19270174
- if (inflated): involved in, TAS PMID:10908592; IEA
- ItgaPS4 (Integrin alphaPS4 subunit): involved in, TAS PMID:10908592; IEA
- ItgaPS5 (Integrin alphaPS5 subunit): involved in, TAS PMID:10908592; IEA
- Itgbn (Integrin betanu subunit): involved in, TAS PMID:10908592; IEA
- kirre (kin of irre): involved in, IMP PMID:15955848
- mew (multiple edematous wings): involved in, TAS PMID:10908592; IEA
- mys (myospheroid): involved in, TAS PMID:10908592; IEA
- Nrt (Neurotactin): involved in, IPI with Ama PMID:10970840
- scb (scab): involved in, TAS PMID:10908592; IEA
- sns (sticks and stones): involved in, IMP PMID:15955848; IDA PMID:19270174

Identifier: GO:0007157
Parent terms: is a cell-cell adhesion
